# 3-chloroallyl aldehyde dehydrogenase activity

Organism: Xenopus tropicalis
Source: Gene Ontology annotations
Aspect: molecular function
Evidence codes: IBA biological aspect of ancestor

Catalysis of the reaction: 3-chloroallyl aldehyde + H2O = 2 H+ + 2 e- + 3-chloroacrylic acid.

Genes annotated directly (1):
- aldh3a2 (aldehyde dehydrogenase 3 family member A2): enables, IBA

Identifier: GO:0004028
Parent terms: is a oxidoreductase activity, acting on the aldehyde or oxo group of donors, NAD or NADP as acceptor
